Human immunodeficiency virus type 2 (ISOLATE CAM2): curated Gene Ontology annotations
Source: UniProt-GOA
Evidence codes: ISS sequence or structural similarity

host cell plasma membrane (cellular component, GO:0020002)
- gag (Gag polyprotein): located in, ISS

virion membrane (cellular component, GO:0055036)
- gag: located in, ISS
